microRNA set: phosphatidylethanolamine acyl-chain remodeling (GO:0036152)
Species: Homo sapiens
Database: miEAA, GO Annotations indirect mature

microRNAs (234):
hsa-let-7b-5p hsa-miR-106b-5p hsa-miR-1180-5p hsa-miR-1207-3p hsa-miR-1236-3p hsa-miR-124-3p hsa-miR-1257 hsa-miR-1267 hsa-miR-1273h-5p hsa-miR-1275 hsa-miR-129-5p hsa-miR-1303 hsa-miR-1304-3p hsa-miR-1305 hsa-miR-1306-5p hsa-miR-130b-3p hsa-miR-132-3p hsa-miR-1343-5p hsa-miR-147a hsa-miR-150-5p hsa-miR-155-5p hsa-miR-17-5p hsa-miR-181a-5p hsa-miR-1827 hsa-miR-185-5p
hsa-miR-186-3p hsa-miR-18a-5p hsa-miR-18b-5p hsa-miR-1910-3p hsa-miR-193b-3p hsa-miR-198 hsa-miR-19b-3p hsa-miR-20a-5p hsa-miR-20b-5p hsa-miR-21-5p hsa-miR-218-5p hsa-miR-223-5p hsa-miR-24-3p hsa-miR-2467-3p hsa-miR-3074-5p hsa-miR-30a-3p hsa-miR-30b-3p hsa-miR-30c-1-3p hsa-miR-30c-2-3p hsa-miR-30d-3p hsa-miR-30e-3p hsa-miR-3127-3p hsa-miR-3131 hsa-miR-3149 hsa-miR-3150a-3p
hsa-miR-3160-5p hsa-miR-3166 hsa-miR-3173-3p hsa-miR-3175 hsa-miR-3178 hsa-miR-3190-5p hsa-miR-328-3p hsa-miR-335-3p hsa-miR-335-5p hsa-miR-3606-3p hsa-miR-3612 hsa-miR-3613-3p hsa-miR-3652 hsa-miR-3664-5p hsa-miR-3667-3p hsa-miR-367-5p hsa-miR-3672 hsa-miR-3675-3p hsa-miR-3679-3p hsa-miR-3689a-3p hsa-miR-3689a-5p hsa-miR-3689b-3p hsa-miR-3689b-5p hsa-miR-3689c hsa-miR-3689e
hsa-miR-3689f hsa-miR-3714 hsa-miR-375-3p hsa-miR-377-5p hsa-miR-3910 hsa-miR-3926 hsa-miR-3977 hsa-miR-4257 hsa-miR-4282 hsa-miR-4284 hsa-miR-4291 hsa-miR-4297 hsa-miR-4300 hsa-miR-4306 hsa-miR-4310 hsa-miR-4325 hsa-miR-4327 hsa-miR-4423-5p hsa-miR-4428 hsa-miR-4430 hsa-miR-4474-3p hsa-miR-4476 hsa-miR-4477a hsa-miR-4501 hsa-miR-4514
hsa-miR-4524a-3p hsa-miR-4525 hsa-miR-455-3p hsa-miR-4639-3p hsa-miR-4644 hsa-miR-4659a-3p hsa-miR-4659b-3p hsa-miR-4661-5p hsa-miR-4662a-5p hsa-miR-4665-5p hsa-miR-4684-5p hsa-miR-4692 hsa-miR-4693-3p hsa-miR-4695-5p hsa-miR-4717-5p hsa-miR-4719 hsa-miR-4720-3p hsa-miR-4722-3p hsa-miR-4723-5p hsa-miR-4735-3p hsa-miR-4736 hsa-miR-4750-3p hsa-miR-4753-3p hsa-miR-4762-5p hsa-miR-4768-5p
hsa-miR-4793-3p hsa-miR-4794 hsa-miR-4797-5p hsa-miR-4804-3p hsa-miR-496 hsa-miR-5007-5p hsa-miR-500a-3p hsa-miR-5010-3p hsa-miR-5010-5p hsa-miR-5011-3p hsa-miR-506-3p hsa-miR-5089-5p hsa-miR-512-5p hsa-miR-513a-3p hsa-miR-513b-5p hsa-miR-513c-3p hsa-miR-515-5p hsa-miR-519d-3p hsa-miR-519d-5p hsa-miR-519e-5p hsa-miR-548ag hsa-miR-548ai hsa-miR-548as-3p hsa-miR-548ba hsa-miR-548c-3p
hsa-miR-548m hsa-miR-548s hsa-miR-5581-5p hsa-miR-5586-3p hsa-miR-5591-5p hsa-miR-561-3p hsa-miR-5692a hsa-miR-5695 hsa-miR-5698 hsa-miR-570-5p hsa-miR-574-5p hsa-miR-6069 hsa-miR-6086 hsa-miR-6090 hsa-miR-611 hsa-miR-619-5p hsa-miR-622 hsa-miR-625-5p hsa-miR-6499-5p hsa-miR-650 hsa-miR-6501-5p hsa-miR-6506-5p hsa-miR-6511a-5p hsa-miR-6515-3p hsa-miR-6516-5p
hsa-miR-664a-5p hsa-miR-665 hsa-miR-6721-5p hsa-miR-6726-5p hsa-miR-6727-3p hsa-miR-6731-5p hsa-miR-6734-3p hsa-miR-6747-3p hsa-miR-6752-3p hsa-miR-6756-3p hsa-miR-6763-5p hsa-miR-6779-5p hsa-miR-6780a-5p hsa-miR-6787-3p hsa-miR-6788-5p hsa-miR-6794-3p hsa-miR-6800-3p hsa-miR-6804-3p hsa-miR-6809-3p hsa-miR-6818-5p hsa-miR-6823-3p hsa-miR-6825-5p hsa-miR-6826-3p hsa-miR-6827-5p hsa-miR-6832-3p
hsa-miR-6833-3p hsa-miR-6840-3p hsa-miR-6844 hsa-miR-6847-5p hsa-miR-6850-3p hsa-miR-6864-3p hsa-miR-6867-5p hsa-miR-6868-3p hsa-miR-6870-5p hsa-miR-6871-5p hsa-miR-6876-5p hsa-miR-6885-3p hsa-miR-6891-5p hsa-miR-7111-5p hsa-miR-7112-5p hsa-miR-7113-3p hsa-miR-7114-3p hsa-miR-7157-5p hsa-miR-744-3p hsa-miR-766-5p hsa-miR-7974 hsa-miR-7977 hsa-miR-8055 hsa-miR-8076 hsa-miR-8083
hsa-miR-8085 hsa-miR-8485 hsa-miR-874-5p hsa-miR-887-5p hsa-miR-892b hsa-miR-920 hsa-miR-93-5p hsa-miR-939-5p hsa-miR-98-5p
